# methenyltetrahydrofolate cyclohydrolase activity

Organism: Gallus gallus
Source: Gene Ontology annotations
Aspect: molecular function
Evidence codes: IBA biological aspect of ancestor; IEA electronic annotation; ISS sequence or structural similarity

Catalysis of the reaction: 5,10-methenyltetrahydrofolate + H2O = 10-formyltetrahydrofolate.

Genes annotated directly (3):
- MTHFD1 (methylenetetrahydrofolate dehydrogenase, cyclohydrolase and formyltetrahydrofolate synthetase 1): enables, IEA; IBA
- MTHFD2 (methylenetetrahydrofolate dehydrogenase (NADP+ dependent) 2, methenyltetrahydrofolate cyclohydrolase): enables, IEA; IBA; ISS
- MTHFD2L (methylenetetrahydrofolate dehydrogenase (NADP+ dependent) 2 like): enables, IEA; IBA

Identifier: GO:0004477
Synonyms: 5,10-methenyl-THF cyclohydrolase activity
Parent terms: is a cyclohydrolase activity
